Organism: Gallus gallus
Source: Gene Ontology annotations
Aspect: molecular function
Evidence codes: IEA electronic annotation

Genes annotated directly (1):
- KAT2A (lysine acetyltransferase 2A): enables, IEA

GO term: histone succinyltransferase activity
Catalysis of the reaction: succinyl-CoA + histone = CoA + succinyl-histone.
Identifier: GO:0106078
Parent terms: is a peptide N-succinyltransferase activity; is a histone modifying activity
